GO term: mitochondrial phenylalanyl-tRNA aminoacylation
Species: Saccharomyces cerevisiae S288C
Database: Gene Ontology annotations
Description: The process of coupling phenylalanine to phenylalanyl-tRNA in a mitochondrion, catalyzed by phenylalanyl-tRNA synthetase. In tRNA aminoacylation, the amino acid is first activated by linkage to AMP and then transferred to either the 2'- or the 3'-hydroxyl group of the 3'-adenosine residue of the tRNA.
Identifier: GO:0070156
Parent terms: is a phenylalanyl-tRNA aminoacylation; is a tRNA aminoacylation for mitochondrial protein translation
Aspect: biological process
Evidence codes: IMP mutant phenotype

Genes annotated directly (1):
- MSF1 (phenylalanine--tRNA ligase): involved in, IMP PMID:3029120
